Organism: Homo sapiens
Source: Enrichr library Rummagene transcription factors
Set type: gene sets mined from supplementary tables of open-access papers
Resource: https://rummagene.com/

Genes (40):
ISY1 ISL2 ISOC1 IRX4 IST1 IRGQ FAM234A ISYNA1 ISLR ISL1 ISG15 IRS4 IRX5 ITCH ITFG1 IRX1 ITFG2 ISCU ISY1-RAB43 ACOD1 ISM2 IRGM ISCA2 IRX3 ISM1
ITGA1 IRX6 IRF9 IRS2 IRX2 ISOC2 ISCA1 CRPPA ITGA10 ISX IRS1 ISLR2 ISG20L2 IRGC ISG20

Gene list: PMC10247733-41408 2023 863 MOESM2 ESM.pdf-213-IRF8 IRF8
Study: PMC10247733
